prostate gland growth
Mus musculus, Gene Ontology annotations

The increase in size or mass of the prostate gland where the increase in size or mass has the specific outcome of the progression of the gland, from its formation to its mature state.

Identifier: GO:0060736
Parent terms: is a developmental process involved in reproduction; is a organ growth; part of prostate gland development
Child terms with annotated genes: prostate gland morphogenetic growth (4)
Aspect: biological process
Evidence codes: IBA biological aspect of ancestor; IDA direct assay; IEA electronic annotation; IMP mutant phenotype

Genes annotated directly (9):
- Ar (androgen receptor): acts upstream of or within, IMP (occurs in anterior prostate gland) PMID:17317769; IMP (occurs in ventral prostate gland) PMID:17317769; IMP (occurs in prostate gland dorsolateral lobe) PMID:17317769; IMP (occurs in ventral prostate gland) PMID:17652515; 1 more | involved in, IEA
- Psap (prosaposin): acts upstream of or within, IMP (occurs in prostate gland) PMID:11105903 | involved in, IBA
- Cyp19a1 (cytochrome P450, family 19, subfamily a, polypeptide 1): acts upstream of or within, IMP (occurs in prostate gland) PMID:11356695; IMP (occurs in prostate gland) PMID:16723702
- Prlr (prolactin receptor): acts upstream of or within, IMP (occurs in prostate gland) PMID:12810576
- Ube3a (ubiquitin protein ligase E3A): acts upstream of or within, IMP (occurs in prostate gland) PMID:11756548; IMP (occurs in prostate gland) PMID:16254014
- Rln1 (relaxin 1): acts upstream of or within, IMP (occurs in prostate epithelium) PMID:12861045
- Igf1 (insulin-like growth factor 1): acts upstream of or within, IDA (occurs in prostate gland) PMID:17138659; IMP (occurs in prostate epithelium) PMID:18827067; IMP (occurs in prostate gland smooth muscle) PMID:18827067
- Plag1 (pleiomorphic adenoma gene 1): acts upstream of or within, IMP (occurs in prostate gland) PMID:15606491
- Pten (phosphatase and tensin homolog): acts upstream of or within, IMP (occurs in prostate epithelium) PMID:15994948

Further genes annotated to more specific terms (4):
Sox9, Esr1, Fgfr2, Shh
